skeletal muscle fiber differentiation
Homo sapiens, miEAA, miRPathDB GO Biological process mature

microRNAs (1):
- hsa-miR-144-3p
